Organism: Caenorhabditis elegans
Source: Gene Ontology annotations
Aspect: molecular function
Evidence codes: EXP inferred from experiment; IEA electronic annotation

Genes annotated directly (3):
- fat-5 (Delta(9)-fatty-acid desaturase fat-5): enables, IEA
- fat-6 (Delta(9)-fatty-acid desaturase fat-6): enables, IEA
- fat-7 (Delta(9)-fatty-acid desaturase fat-7): enables, EXP PMID:10872837; EXP PMID:16839188; IEA

GO term: palmitoyl-CoA 9-desaturase activity
Catalysis of the reaction: hexadecanoyl-CoA + 2 Fe(II)-[cytochrome b5] + O2 + 2 H(+) = (9Z)-hexadecenoyl-CoA + 2 Fe(III)-[cytochrome b5] + 2 H2O.
Identifier: GO:0032896
Synonyms: palmitoyl-CoA delta9-desaturase activity
Parent terms: is a acyl-CoA desaturase activity
